cysteine-type deubiquitinase activity
Saccharomyces cerevisiae S288C, Gene Ontology annotations

An thiol-dependent isopeptidase activity that cleaves ubiquitin from a target protein to which it is conjugated.

Identifier: GO:0004843
Synonyms: thiol-dependent deubiquitinase; thiol-dependent ubiquitin-specific protease activity; thiol-dependent ubiquitinyl hydrolase activity
Parent terms: is a cysteine-type peptidase activity; is a deubiquitinase activity
Aspect: molecular function
Evidence codes: EXP inferred from experiment; IBA biological aspect of ancestor; IDA direct assay; IEA electronic annotation; IMP mutant phenotype; ISS sequence or structural similarity; NAS non-traceable author statement; TAS traceable author statement

Genes annotated directly (23):
- DOA4 (ubiquitin-specific protease DOA4): enables, IDA PMID:19410548; IDA PMID:8247125; IMP PMID:8247125; IEA; 1 more
- MIY2 (ubiquitinyl hydrolase 1): enables, EXP PMID:27292798; IEA
- MIY3 (Miy3p): enables, IEA
- OTU1 (ubiquitin-specific protease OTU1): enables, IDA PMID:16427015; IEA; ISS; IBA
- OTU2 (deubiquitinase OTU2): enables, IBA
- RPN11 (proteasome regulatory particle lid subunit RPN11): enables, IEA
- SAD1 (mRNA splicing protein SAD1): enables, IEA
- UBP1 (ubiquitin-specific protease UBP1): enables, IDA PMID:1429680; IDA (part of protein deubiquitination) PMID:1429680; IEA; IBA
- UBP10 (ubiquitin-specific protease UBP10): enables, IDA PMID:10490600; IEA; IBA
- UBP11 (ubiquitin-specific protease UBP11): enables, IDA PMID:10527495; IEA; IBA
- UBP12 (putative ubiquitin-specific protease UBP12): enables, IDA PMID:29309037; IEA; IBA
- UBP13 (ubiquitin-specific protease UBP13): enables, IDA PMID:11076031; IEA; IBA
- UBP14 (ubiquitin-specific protease UBP14): enables, IDA PMID:19410548; EXP PMID:9305625; IEA; IBA
- UBP15 (ubiquitin-specific protease UBP15): enables, IDA PMID:10527495; IDA (has input PEX5) PMID:21665945; IMP PMID:21665945; IDA PMID:21710968; 3 more
- UBP16 (putative ubiquitin-specific protease UBP16): enables, TAS PMID:8982460; IEA; IBA
- UBP2 (ubiquitin-specific protease UBP2): enables, IDA PMID:1429680; EXP PMID:19920177; IDA (has input RSP5) PMID:24069405; IMP (has input RSP5) PMID:24069405; 2 more
- UBP3 (mRNA-binding ubiquitin-specific protease UBP3): enables, EXP PMID:12778054; IDA PMID:1429680; EXP PMID:17632125; IMP (has input IRA2) PMID:23476013; 2 more
- UBP5 (putative ubiquitin-specific protease UBP5): enables, TAS PMID:8982460; IEA; IBA
- UBP6 (ubiquitin-specific protease UBP6): enables, IDA PMID:12408819; IMP PMID:12408819; IDA PMID:17018280; IMP PMID:17018280; 2 more
- UBP7 (ubiquitin-specific protease UBP7): enables, IDA PMID:24746795; IEA; IBA
- UBP8 (ubiquitin-specific protease UBP8): enables, EXP PMID:14562106; IMP PMID:14563679; EXP PMID:15657441; EXP PMID:15657442; 2 more
- UBP9 (putative ubiquitin-specific protease UBP9): enables, TAS PMID:8982460; IEA; IBA
- YUH1 (ubiquitin-specific protease YUH1): enables, IDA PMID:1429680; IEA; IBA

Complexes and other annotated entities (2):
- SAGA complex: enables, NAS PMID:20434206
- 26S proteasome complex: enables, IDA PMID:19029916
